Gene list: termination of rna polymerase i transcription
Species: Homo sapiens
Database: Harmonizome dataset GO Biological Process Annotations 2015
Description: The process in which the synthesis of an RNA molecule by RNA polymerase I using a DNA template is completed. RNAP I termination requires binding of a terminator protein so specific sequences downstream of the transcription unit. (Gene Ontology, GO_0006363)
Link: http://amigo.geneontology.org/amigo/term/GO:0006363
Set type: biological process

Genes (29):
- CAVIN1 (caveolae associated protein 1)
- CCNH (cyclin H)
- CDK7 (cyclin dependent kinase 7)
- ERCC2 (ERCC excision repair 2, TFIIH core complex helicase subunit)
- ERCC3 (ERCC excision repair 3, TFIIH core complex helicase subunit)
- GTF2H1 (general transcription factor IIH subunit 1)
- GTF2H3 (general transcription factor IIH subunit 3)
- GTF2H4 (general transcription factor IIH subunit 4)
- MNAT1 (MNAT1 component of CDK activating kinase)
- POLR1A (RNA polymerase I subunit A)
- POLR1B (RNA polymerase I subunit B)
- POLR1C (RNA polymerase I and III subunit C)
- POLR1D (RNA polymerase I and III subunit D)
- POLR1E (RNA polymerase I subunit E)
- POLR1F (RNA polymerase I subunit F)
- POLR1G (RNA polymerase I subunit G)
- POLR1H (RNA polymerase I subunit H)
- POLR2E (RNA polymerase II, I and III subunit E)
- POLR2F (RNA polymerase II, I and III subunit F)
- POLR2H (RNA polymerase II, I and III subunit H)
- POLR2K (RNA polymerase II, I and III subunit K)
- POLR2L (RNA polymerase II, I and III subunit L)
- TAF1A (TATA-box binding protein associated factor, RNA polymerase I subunit A)
- TAF1B (TATA-box binding protein associated factor, RNA polymerase I subunit B)
- TAF1C (TATA-box binding protein associated factor, RNA polymerase I subunit C)
- TAF1D (TATA-box binding protein associated factor, RNA polymerase I subunit D)
- TBP (TATA-box binding protein)
- TTF1 (transcription termination factor 1)
- UBTF (upstream binding transcription factor)
